Organism: Homo sapiens
Source: Enrichr library Rare Diseases AutoRIF ARCHS4 Predictions
Set type: genes associated with a disease
Resource: https://amp.pharm.mssm.edu/geneshot/

Genes (200):
ABL1, ACTN1, ADAMTS12, ADAMTS2, ADAMTS7, ADCY6, ADGRA2, AEBP1, AKT1, ALDH1L2, ANGPTL2, ANKRD52, ANTXR1, APH1A, APP, ARHGAP35, ARHGEF17, ASPN, ATN1, ATRN, BCAR1, BGN, BMP1, CALD1, CCDC80,
CCN1, CCN2, CCN4, CD151, CD248, CD276, CDC42BPB, CDC42EP1, CDH11, CHAD, CHPF, CHPF2, CKAP4, CNOT12, COL11A1, COL12A1, COL14A1, COL16A1, COL18A1, COL1A1, COL1A2, COL3A1, COL4A2, COL5A2, COL6A1,
COL6A2, COL6A3, COL8A1, COL9A3, COPZ2, CREB3L1, CTD-2182N23.1, CTDSP2, CTHRC1, CTIF, CTSK, DMP1, DVL3, ECE1, EFEMP2, EHD2, EMILIN1, ERF, ERGIC1, EVC, EXT1, FBN1, FKBP10, FKBP9, FLNA,
FN1, FOXE1, FSTL1, FZD1, GALNT10, GALNT2, GANAB, GAS1, GNB1, GPC1, GPR107, H6PD, HDLBP, HEG1, HTRA1, IBSP, IGFBP2, IGFBP4, IGFBP7, INPPL1, IRS1, ISM1, ITGA11, ITGB5, ITGBL1,
KIRREL1, LAMB1, LAMB2, LAMC1, LAMP1, LASP1, LOX, LOXL1, LOXL2, LRP1, LRP10, LRRC15, LTBP1, LTBP2, LUM, MARVELD1, MATN2, MEPE, MICAL2, MMP11, MMP14, MMP2, MOGS, MRC2, MXD4,
MXRA5, MXRA8, MYH9, MYL9, MYO1C, MYOF, NCOR2, NDST1, NFATC4, NFE2L1, NIBAN2, NID1, NID2, NOTCH2, NOTCH3, NUCB1, OLFML2B, OSMR, P4HB, PALLD, PARVA, PCOLCE, PDGFRB, PLOD1, PLXNB2,
POFUT2, POSTN, PRRX1, PTK7, PXDC1, PXDN, RCN3, RHBDF1, RRBP1, SCARF2, SDF4, SEC16A, SEC24D, SEC61A1, SELENON, SERPINH1, SFRP4, SH3PXD2A, SH3PXD2B, SKI, SLC12A4, SLC26A4, SLC26A7, SLC2A10, SLC39A7,
SMOC2, SNX33, SOST, SPARC, SSC5D, STC2, SURF4, TAGLN, TAOK2, TEAD3, TGFB2, THBS2, TIMP2, TM9SF3, TMEM63B, TNRC18, TPM4, TPO, TRAM2, TSHR, TSPAN9, TTYH3, VASN, ZC3H7B, ZNF469

Gene set: Metaphyseal chondrodysplasia Schmid type
